# developmental and epileptic encephalopathy 93

Organism: Saccharomyces cerevisiae S288C
Source: Alliance of Genome Resources disease annotations
Evidence codes: IEA electronic annotation

A developmental and epileptic encephalopathy characterized by delayed psychomotor development, early-onset refractory seizures, and impaired intellectual development that has material basis in heterozygous mutation in the ATP6V1A gene on chromosome 3q13.31.

Associated genes (1):
- VMA1 (H(+)-transporting V1 sector ATPase subunit A): implicated via orthology, IEA based on ATP6V1A (Hsa)

Identifier: DOID:0112275
Synonyms: DEE93; IECEE3; infantile or early childhood epileptic encephalopathy 3
Parent terms: is a autosomal dominant disease; is a developmental and epileptic encephalopathy
